# colorectal adenoma

Organism: Saccharomyces cerevisiae S288C
Source: Alliance of Genome Resources disease annotations
Evidence codes: IEA electronic annotation

An intestinal benign neoplasm that has material basis in epithelial tissue of glandular origin and is located in colon and located in rectum.

Associated genes (1):
- HOG1 (mitogen-activated protein kinase HOG1): implicated via orthology, IEA based on MAPK8 (Hsa)

Identifier: DOID:0050860
Parent terms: is a intestinal benign neoplasm; is a adenoma; is a Colorectal Neoplasms
